# ZNF665 (zinc finger protein 665)

Organism: Homo sapiens
Source: DoRothEA, low-confidence levels D and E
Confidence scale: A (highest, curated) to E (lowest, predicted from motifs or co-expression)

Confidence E, positive mode of regulation (91):
ABRAXAS1, AGBL2, ANKAR, ANKFY1, ARGLU1, BBS4, C15orf40, C8orf44, CARF, CEP44, COA5, DDX17, DET1, DHX58, EPM2AIP1, FAM228B, FRS3, GABPB2, GATAD1, GPALPP1, ICE2, INCA1, IQCC, L3MBTL1, LAS1L,
LCA5L, MCM9, METTL16, MYCBPAP, OGA, OGG1, POLI, PRMT7, PRR3, RABL2A, RBM43, RNPC3, RUFY2, SLC24A1, SPAG8, SPEF2, TAF1, TBC1D2B, TCTN1, THAP6, TIGD7, TMCO6, TMEM116, TRMT10B, TTC14,
ZBTB25, ZC3H6, ZC3HAV1L, ZKSCAN3, ZNF160, ZNF169, ZNF175, ZNF182, ZNF19, ZNF214, ZNF280D, ZNF333, ZNF347, ZNF382, ZNF383, ZNF397, ZNF442, ZNF483, ZNF496, ZNF500, ZNF512, ZNF519, ZNF525, ZNF528, ZNF546,
ZNF578, ZNF585A, ZNF599, ZNF606, ZNF610, ZNF660, ZNF662, ZNF677, ZNF717, ZNF776, ZNF785, ZNF789, ZNF790, ZNF83, ZNF880, ZSCAN26
